# glycolate biosynthetic process

Organism: Xenopus tropicalis
Source: Gene Ontology annotations
Aspect: biological process
Evidence codes: IBA biological aspect of ancestor

The chemical reactions and pathways resulting in the formation of glycolate, the anion of hydroxyethanoic acid (glycolic acid).

Genes annotated directly (1):
- park7 (parkinson protein 7): involved in, IBA

Identifier: GO:0046295
Synonyms: glycolate anabolism; glycolate biosynthesis; glycolate formation; glycolate synthesis
Parent terms: is a glycolate metabolic process; is a primary alcohol biosynthetic process; is a monocarboxylic acid biosynthetic process
